# breast carcinoma in situ

Organism: Drosophila melanogaster
Source: Alliance of Genome Resources disease annotations
Evidence codes: IEA electronic annotation

An in situ carcinoma that is located in the breast.

Associated genes (1):
- Lerp (lysosomal enzyme receptor protein): implicated via orthology, IEA based on IGF2R (Hsa)

Further genes annotated to more specific terms (35):
ARY, BNIP3, C901, CG10863, CG12951, CG16749, CG16998, CG32270, CG32271, CG32277, CG33177, CG33178, CG3795, CG9436, CycD, Det, Dif, dl, Egfr, Fak, inaC, kay, Mgstl, Np, p53,
Pak, Pkc53E, Pvr, Rbf2, Sb, sima, Src42A, Stat92E, Timp, Top2

Identifier: DOID:8791
Synonyms: carcinoma in situ of breast; non-infiltrating carcinoma of breast
Parent terms: is a breast carcinoma; is a in situ carcinoma
Child terms with annotated genes: ductal carcinoma in situ (35); mammary Paget's disease (1)
